microRNA set: DPY19L1
Species: Homo sapiens
Database: miEAA, NPInter precursor

microRNAs (1):
- hsa-mir-451a
